# glycosylphosphatidylinositol-mannosyltransferase I complex

Organism: Bos taurus
Source: Gene Ontology annotations
Aspect: cellular component
Evidence codes: IBA biological aspect of ancestor; ISS sequence or structural similarity

A protein complex that is involved in the transfer of the four mannoses in the GPI-anchor precursor. In yeast S. cerevisiae this complex consists of Pbn1p and Gpi14p and in rat this complex consists of PIG-X and PIG-M.

Genes annotated directly (1):
- PIGM (phosphatidylinositol glycan anchor biosynthesis class M): part of, ISS; IBA

Identifier: GO:1990529
Parent terms: is a mannosyltransferase complex; is a endoplasmic reticulum protein-containing complex
